Disease: spondylocostal dysostosis 6
Species: Mus musculus
Database: Rat Genome Database disease ontology annotations
Description: A spondylocostal dysostosis that has material basis in homozygous or compound heterozygous mutation in the RIPPLY2 gene on chromosome 6q14.2.
Identifier: DOID:0112360
Synonyms: RIPPLY2-related condition; SCDO6; spondylocostal dysostosis 6, autosomal recessive
Parent terms: is a Spondylocostal Dysostosis, Autosomal Recessive
Evidence codes: IAGP association of genotype and phenotype; ISO sequence orthology

Genes annotated directly (1):
- Ripply2 (ripply transcriptional repressor 2): IAGP from MouseDO; ISO from OMIM
